microRNA set: selenium compound metabolic process (GO:0001887)
Species: Mus musculus
Database: miEAA, GO Annotations indirect mature

microRNAs (1):
- mmu-miR-17-5p
